# response to salt stress (GO:0009651)

Organism: Drosophila melanogaster
Source: FlyEnrichr library GO Biological Process 2018
Set type: genes annotated to a Gene Ontology biological process

Genes (9):
Atf-2 Dh44-R2 Gyc76C MAPk-Ak2 Mnn1 NFAT p38b ppk11 ppk19
